# Pertussis

Organism: Homo sapiens
Source: Harmonizome dataset DISEASES Text-mining Gene-Disease Association Evidence Scores 2025
Set type: disease
Association: gene-disease associations from automated text-mining of biomedical literature
Measurement: association by text-mining

A commensal bacterial infectious disease that results_in inflammation located_in respiratory tract, has_material_basis_in Bordetella pertussis, or has_material_basis_in Bordetella parapertussis, which produce toxins that paralyze the cilia of the respiratory epithelial cells. The infection is characterized by a prolonged, high-pitched, deeply indrawn breath (whoop). (Human Disease Ontology, DOID_1116)

Genes (403):
CD4, IFNG, IL17A, CD8A, TNF, IL4, IL10, TLR4, IL6, IL1B, SLC4A1, IL2, IL5, MFSD6, CIAO3, FCGRT, TLR2, IL13, CALM3, CALML4, CALML6, CALML5, CALML3, TLR7, ERVW-1,
CSF1R, ALB, ERVFRD-1, ERV3-1, TLR9, TLR5, ACE2, CRP, CXCL8, IL1A, AP5B1, MOG, TLR3, CSF2, FCGR3A, DHRS2, CD19, CD27, ITGAM, CD69, FCGR3B, ITGB2, MYD88, CCL2, CD86,
CXCL10, IL18, CCR7, CD80, ITIH4, TLR8, PTPRC, IFNA1, FIMP1, MBP, INS, CD40, ITGAX, TGFB1, PXDN, FOXP3, PXDNL, LTF, CCL3, MAPK8IP2, SELL, SCN1A, CCL4, IFNB1, GNAO1,
CREM, IL22, CD28, CXCL1, C3, GTPBP4, CASP1, CD40LG, NOD2, KNG1, ITGAE, NELFCD, PIGR, NFKB1, NOD1, JUN, PRKACB, SFTPA1, PRKACG, C1QB, TLR1, CLEC7A, PRKACA, IL15, PAQR8,
EEF2, PIK3CG, C4A, LAMP1, CD38, PIK3CD, PAQR7, PIK3CB, SFTPA2, CXCL9, CCL5, ACE, SERPING1, NCAM1, AKT1, PIK3CA, TFRC, NLRP3, FCGR2A, FCGR2B, GAPDH, CSF3, IL7, ICAM1, CD53,
HSPD1, HLA-DRB1, STAT1, CCR5, CXCR5, CXCR3, ACTB, TBX21, CCR6, GNAQ, PTGS2, ST8SIA2, IL7R, IL9, HLA-DQB1, C1QC, CCRL2, RCVRN, ADCY10, CXCL2, C1QA, CD44, CLEC4E, TMPRSS2, IL17F,
C4BPB, PRF1, OXT, STAT3, FURIN, MAPK8IP1, AMHR2, GPT, CAMP, SUCLG2, LALBA, RAPGEF3, KIR2DL4, IRF3, BCR, SYK, LY96, TNFSF13B, RHOA, CXCL5, STX2, CR2, MPO, GNA12, RAD51,
CCL11, FPR1, MAPK3, ARRB2, CASP3, CD209, IFIH1, IRF7, IL33, TLR6, RAPGEF4, RHO, VIPR1, OR10H5, MTOR, STX1A, TAC1, CXCR4, CD276, FN1, PF4, CTLA4, FCGR1A, C1S, RBP3,
FOS, ARRB1, B3GAT1, HP, ITGA4, TMEM37, CD274, HLA-A, IRF1, GZMB, SRC, ITGAL, HSP90AA1, IL1R1, DEGS1, CCL20, MAPK14, IL4R, ANTXR1, OSTF1, SERPINF2, CD163, IFNA2, ANTXR2, TIRAP,
ADRB2, C1R, HLA-DQA1, NFKBIA, MMP9, MAPK1, MX2, SERPINA1, HSP90AB1, IL17RA, MBL2, MYH14, POMC, BCL2, CD1C, EGFR, CFH, LOC102723407, FCER1G, AICDA, CCR2, H2BC21, LTA, PAQR9, SAMM50,
CREB1, SLC26A4, IL3, MYOM2, IL2RA, HLA-DPA1, OPRM1, ACKR2, SPI1, PAQR6, LY75-CD302, FGG, HLA-C, DEFB4A, PGLYRP1, PAQR5, CD83, LPO, MX1, CXCL6, TP53, CXCL11, VCAM1, ORM2, RELA,
CFTR, SOX3, LY75, C4B, APP, SAG, ISG15, GATA3, DOCK2, NPIPB9, LAPTM5, OAS2, TNFRSF4, S1PR1, MCEE, RSAD2, CXCR6, EPYC, HLA-DRB5, PPIG, C5AR1, CFP, KLRC2, ORM1, HLA-B,
CD1D, TAP2, PRSS57, TRPV1, RNASE6, HSPA4, AGT, CSF1, MAPK8, CFB, PRKG1, ART5, ICOS, RAG1, PNLIP, ATAD1, MUC1, TYRP1, IFNA13, BTN2A2, JCHAIN, IFNA17, IRF8, RORC, HLA-DRA,
HLA-DPB1, EGF, MUC5AC, SLC46A2, PIK3C3, REN, GNAZ, PPP1R14C, SLC12A2, STUB1, PLEKHD1, ACO1, KLRB1, CTSL, CD2, ATP12A, ATP4A, TMSB10, F2, HIF1A, HSPE1, GP2, DEFB1, DEFB4B, HAMP,
PRDM1, IFIT3, F3, STAT6, TYROBP, PPP1R3C, DHX58, S100A8, TNFRSF10A, CYP27A1, IFNA16, IFNA21, IFNA8, IFNA14, IFNA10, IFNA7, IFNA6, LCK, CXCL13, IFNA5, BHMT2, CALR, NLRC4, IFNA4, TICAM1,
IL1R2, RAB11A, CXCL3, IL10RA, MAGEH1, AOC3, IL2RB, GNRH1, TBL1X, CDC42, CAV1, CXCR2, SEPTIN4, SDC1, A2M, NT5C, VWF, DNAH8, ENTPD1, MRC1, GOLPH3, IRAK4, MYC, DNALI1, PDE6B,
IL1RN, TNFRSF25, GCG
